# STRADB

Organism: Homo sapiens
Source: miEAA, miRTarBase mature

microRNAs (19):
- hsa-miR-4428
- hsa-miR-424-5p
- hsa-miR-6838-5p
- hsa-miR-1297
- hsa-miR-15a-5p
- hsa-miR-5697
- hsa-miR-548e-5p
- hsa-miR-24-3p
- hsa-miR-497-5p
- hsa-miR-16-5p
- hsa-miR-1197
- hsa-miR-4465
- hsa-miR-26a-5p
- hsa-miR-152-3p
- hsa-miR-26b-5p
- hsa-miR-195-5p
- hsa-miR-193b-3p
- hsa-miR-15b-5p
- hsa-miR-140-5p
